nhr-41
Caenorhabditis elegans, WormEnrichr library PPI Hubs BioGRID 2018

Set type: interaction partners of the named gene

Genes (12):
ric-8, gei-4, acl-6, ZK131.11, copd-1, taf-9, thoc-2, F30A10.3, Y51H4A.8, C01G6.4, rnh-1.3, skr-10
